protein kinase inhibitor activity (GO:0004860)
Caenorhabditis elegans, WormEnrichr library GO Molecular Function GeneRIF Predicted zscore

Set type: genes predicted for the term from their co-expression with genes already linked to it

Genes (200):
F21D12.3, unc-31, T28B11.1, pek-1, C24A8.6, mpz-1, miz-1, DH11.5, egl-4, ckk-1, camt-1, rig-1, tps-1, nrx-1, lin-14, unc-49, T04C9.1, atf-7, mef-2, M02E1.1, F37A8.5, F32B5.6, gfrl-1, exp-1, C18B12.4,
rbf-1, fbxl-1, T05C3.2, unc-14, C34F6.10, unc-32, B0546.3, tps-2, nep-11, ogt-1, daf-4, pdfr-1, kin-1, nhr-19, Y39G10AR.11, pkg-2, rpi-2, magi-1, M03C11.1, unc-103, twk-7, mml-1, mig-38, pde-2, lst-6,
ist-1, dep-1, gon-2, sup-37, sma-9, egl-10, klp-4, abts-3, R11F4.1, par-1, lgc-50, nca-2, tol-1, nsy-1, F58D5.5, F09E5.12, ten-1, gpa-7, ztf-17, unk-1, nhr-4, seb-3, kpc-1, lrp-2, kvs-3,
unc-80, plc-1, dgk-3, pde-3, nep-26, gbb-1, Y105C5A.15, mak-1, olrn-1, dmsr-8, zfp-1, syx-2, vhp-1, unc-13, F10E7.9, mgl-3, dkf-2, Y44A6C.1, trk-1, ace-2, rpm-1, npr-14, F26F12.3, R06C1.6, R04E5.8,
dgk-5, Y53F4B.12, aat-5, rbc-1, daf-5, lpr-2, egl-2, lrk-1, ptp-1, tax-6, mgl-2, dgk-1, acr-5, tpa-1, apa-2, nurf-1, sea-2, frm-7, F22B7.1, ZC443.3, hda-4, fkh-7, Y41D4A.7, mnk-1, dpy-21,
hlh-30, tent-5, syd-1, rgs-4, nhl-3, unc-79, nhr-105, Y43F8C.3, wdfy-3, Y71G10AR.4, mdt-15, fmil-1, ZK1307.7, sipa-1, unc-51, ptl-1, unc-10, ipla-2, F28C1.3, sta-1, unc-73, aex-3, tom-1, dip-2, F46G10.2,
mig-39, jnk-1, ubc-8, lin-59, marc-5, gpcp-1, zoo-1, oga-1, bug-1, daf-3, toe-4, C33E10.4, F32B5.7, tub-2, K05F1.6, madd-2, daf-2, dop-5, unc-2, zfh-2, unc-16, eat-4, Y54G2A.26, dmsr-1, crim-1,
dop-2, K02A6.3, qui-1, tbc-14, ptp-3, pef-1, ida-1, ckr-2, grk-2, Y57G11C.18, ZC239.6, twk-2, ser-3, xbx-5, egl-8, ilcr-1, ncr-1, jac-1, cest-26, pde-4, unc-53, unc-26, unc-108, nhr-88, T12A7.2
